microRNA set: eye development
Species: Homo sapiens
Database: miEAA, miRPathDB GO Biological process mature

microRNAs (41):
hsa-miR-34a-5p, hsa-miR-96-5p, hsa-miR-101-3p, hsa-miR-98-3p, hsa-miR-205-5p, hsa-miR-212-3p, hsa-miR-29b-1-5p, hsa-miR-125a-5p, hsa-miR-29b-3p, hsa-miR-574-3p, hsa-miR-148a-3p, hsa-miR-422a, hsa-miR-133b, hsa-miR-138-5p, hsa-miR-495-3p, hsa-miR-196b-5p, hsa-miR-200a-3p, hsa-miR-126-3p, hsa-miR-223-3p, hsa-miR-200b-3p, hsa-miR-1-3p, hsa-miR-33b-5p, hsa-miR-218-5p, hsa-miR-9-5p, hsa-miR-141-3p,
hsa-miR-449a, hsa-miR-27a-3p, hsa-miR-22-3p, hsa-miR-429, hsa-miR-21-5p, hsa-miR-200c-3p, hsa-miR-199a-5p, hsa-miR-181a-5p, hsa-miR-145-5p, hsa-miR-29c-3p, hsa-miR-34c-5p, hsa-miR-1181, hsa-miR-140-5p, hsa-miR-206, hsa-miR-1471, hsa-miR-29a-3p
